GO term: glucosinolate metabolic process
Species: Aspergillus nidulans FGSC A4
Database: Gene Ontology annotations
Description: The chemical reactions and pathways involving glucosinolates, substituted thioglucosides found in rapeseed products and related cruciferae. They are metabolized to a variety of toxic products which are most likely the cause of hepatocytic necrosis in animals and humans.
Identifier: GO:0019760
Synonyms: glucosinolate metabolism
Parent terms: is a sulfur compound metabolic process; is a oxoacid metabolic process; is a carbohydrate derivative metabolic process
Aspect: biological process
Evidence codes: IEA electronic annotation

Genes annotated directly (2):
- ANIA_03530 (uncharacterized protein): involved in, IEA
- ANIA_08430 (Kelch repeat protein): involved in, IEA
